# snrpb2

Organism: Homo sapiens
Source: Harmonizome dataset GeneRIF Biological Term Annotations
Set type: biological term
Association: gene-biological term associations from literature-supported statements describing functions of genes
Measurement: association by literature curation

small nuclear ribonucleoprotein polypeptide B. The protein encoded by this gene associates with stem loop IV of U2 small nuclear ribonucleoprotein (U2 snRNP) in the presence of snRNP-A'. The encoded protein may play a role in pre-mRNA splicing. Autoantibodies from patients with systemic lupus erythematosus frequently recognize epitopes on the encoded protein. Two transcript variants encoding the same protein have been found for this gene. [provided by RefSeq, Jul 2008] (NCBI Entrez Gene Database, 6629)

Genes (3):
- RNU2-1 (RNA, U2 small nuclear 1)
- SNRPA1 (small nuclear ribonucleoprotein polypeptide A')
- SNRPB2 (small nuclear ribonucleoprotein polypeptide B2)
